# extracellular matrix organization (GO:0030198)

Organism: Homo sapiens
Source: miEAA, GO Annotations indirect mature

microRNAs (1041):
hsa-miR-6780a-5p hsa-miR-514a-5p hsa-miR-6749-3p hsa-miR-7-2-3p hsa-miR-3613-3p hsa-miR-1229-5p hsa-miR-3973 hsa-miR-519e-5p hsa-miR-6132 hsa-miR-4736 hsa-miR-193b-3p hsa-miR-148a-3p hsa-miR-551b-5p hsa-miR-4635 hsa-miR-4272 hsa-miR-4279 hsa-miR-874-5p hsa-miR-605-3p hsa-miR-6871-3p hsa-miR-1301-5p hsa-miR-1237-5p hsa-miR-6844 hsa-miR-6860 hsa-miR-505-3p hsa-miR-3689a-5p
hsa-miR-6783-5p hsa-miR-338-3p hsa-miR-6801-3p hsa-miR-3913-5p hsa-miR-6893-5p hsa-miR-6788-5p hsa-miR-4747-5p hsa-miR-6514-5p hsa-miR-3171 hsa-miR-4477a hsa-miR-939-3p hsa-miR-6516-5p hsa-miR-6738-5p hsa-miR-6854-5p hsa-miR-767-5p hsa-miR-6808-5p hsa-miR-4251 hsa-miR-5580-3p hsa-miR-5093 hsa-miR-3689b-5p hsa-miR-548e-3p hsa-miR-1305 hsa-miR-302a-5p hsa-miR-4794 hsa-miR-219a-1-3p
hsa-miR-8066 hsa-miR-588 hsa-miR-1909-5p hsa-miR-99b-3p hsa-miR-4700-5p hsa-miR-4312 hsa-miR-637 hsa-miR-6756-5p hsa-miR-4524a-3p hsa-miR-4476 hsa-miR-3689e hsa-miR-3144-3p hsa-miR-128-3p hsa-miR-4800-5p hsa-miR-762 hsa-miR-133a-5p hsa-miR-6826-3p hsa-miR-5192 hsa-miR-548j-5p hsa-miR-215-5p hsa-miR-30c-1-3p hsa-miR-548ak hsa-miR-6511b-3p hsa-miR-1538 hsa-miR-99a-3p
hsa-miR-4691-5p hsa-miR-6875-5p hsa-miR-4268 hsa-miR-147b-3p hsa-miR-583 hsa-miR-4324 hsa-miR-371b-5p hsa-miR-6722-3p hsa-miR-548ap-3p hsa-miR-1227-3p hsa-miR-548a-3p hsa-miR-324-5p hsa-miR-4510 hsa-miR-5707 hsa-miR-6770-5p hsa-miR-9500 hsa-miR-3606-5p hsa-miR-3196 hsa-miR-4540 hsa-miR-3666 hsa-miR-4789-3p hsa-miR-548ad-3p hsa-miR-6720-5p hsa-miR-642a-5p hsa-miR-139-5p
hsa-miR-98-5p hsa-miR-7977 hsa-miR-4639-3p hsa-miR-4731-5p hsa-miR-6881-3p hsa-miR-20b-3p hsa-miR-6832-3p hsa-miR-590-5p hsa-miR-193b-5p hsa-miR-4698 hsa-miR-3065-5p hsa-miR-4433a-3p hsa-miR-99a-5p hsa-miR-4309 hsa-miR-7154-3p hsa-miR-4712-3p hsa-miR-3912-3p hsa-miR-4729 hsa-miR-519b-3p hsa-miR-4660 hsa-miR-515-5p hsa-miR-3714 hsa-miR-6502-5p hsa-miR-6778-3p hsa-miR-1277-5p
hsa-miR-135a-5p hsa-miR-744-3p hsa-miR-548aw hsa-miR-4286 hsa-miR-6512-3p hsa-miR-4267 hsa-miR-298 hsa-miR-675-5p hsa-miR-7162-3p hsa-miR-6758-5p hsa-miR-628-3p hsa-miR-562 hsa-miR-548am-3p hsa-miR-3121-5p hsa-miR-8055 hsa-let-7g-3p hsa-miR-548x-5p hsa-miR-1343-5p hsa-miR-4781-5p hsa-miR-567 hsa-miR-939-5p hsa-miR-4675 hsa-miR-708-5p hsa-miR-5706 hsa-miR-769-3p
hsa-miR-3189-5p hsa-miR-93-5p hsa-miR-183-3p hsa-miR-4266 hsa-miR-6822-3p hsa-miR-548bb-5p hsa-miR-323a-5p hsa-miR-210-5p hsa-miR-6765-3p hsa-miR-3166 hsa-miR-34a-3p hsa-miR-335-3p hsa-miR-6780b-3p hsa-miR-107 hsa-miR-3129-5p hsa-miR-4784 hsa-miR-4650-5p hsa-miR-4447 hsa-miR-4451 hsa-miR-3928-3p hsa-miR-6831-5p hsa-miR-6763-5p hsa-miR-432-5p hsa-miR-4525 hsa-miR-4633-3p
hsa-miR-3939 hsa-miR-5588-3p hsa-miR-4725-3p hsa-miR-6892-3p hsa-miR-330-3p hsa-miR-3186-3p hsa-miR-4662a-5p hsa-miR-5692b hsa-miR-1267 hsa-miR-6762-5p hsa-miR-519a-3p hsa-miR-125a-3p hsa-miR-6779-5p hsa-miR-181a-5p hsa-miR-222-5p hsa-miR-5194 hsa-miR-363-5p hsa-miR-3180-3p hsa-miR-4670-3p hsa-miR-18a-3p hsa-miR-4797-3p hsa-miR-150-5p hsa-miR-1910-3p hsa-miR-5047 hsa-miR-6804-5p
hsa-miR-34a-5p hsa-miR-663a hsa-miR-29b-3p hsa-miR-195-5p hsa-miR-1255b-2-3p hsa-miR-1245b-5p hsa-miR-186-5p hsa-miR-6849-3p hsa-miR-521 hsa-miR-4488 hsa-miR-145-3p hsa-miR-199b-3p hsa-miR-4723-5p hsa-miR-1299 hsa-miR-942-3p hsa-miR-1468-3p hsa-miR-4749-5p hsa-miR-329-3p hsa-miR-619-5p hsa-miR-409-3p hsa-miR-557 hsa-miR-4524b-5p hsa-miR-4768-3p hsa-miR-4722-5p hsa-miR-522-3p
hsa-miR-2116-5p hsa-miR-603 hsa-miR-548az-3p hsa-miR-4786-5p hsa-miR-6805-3p hsa-miR-651-3p hsa-miR-532-3p hsa-miR-1260a hsa-miR-2113 hsa-miR-155-5p hsa-miR-6870-5p hsa-miR-6086 hsa-miR-6767-3p hsa-miR-4796-3p hsa-miR-126-3p hsa-miR-4771 hsa-miR-126-5p hsa-miR-4505 hsa-miR-6070 hsa-miR-6733-5p hsa-miR-6739-3p hsa-miR-6842-3p hsa-miR-4474-5p hsa-miR-4684-5p hsa-miR-3926
hsa-miR-4494 hsa-miR-516b-5p hsa-miR-1301-3p hsa-miR-4498 hsa-miR-510-3p hsa-miR-299-5p hsa-miR-361-3p hsa-miR-4738-5p hsa-miR-6127 hsa-miR-421 hsa-miR-5682 hsa-miR-199a-3p hsa-miR-6773-3p hsa-miR-3148 hsa-miR-6862-5p hsa-miR-3185 hsa-miR-4685-3p hsa-miR-6794-3p hsa-miR-6854-3p hsa-miR-31-5p hsa-miR-4253 hsa-miR-143-3p hsa-miR-6780b-5p hsa-miR-6501-5p hsa-miR-1207-5p
hsa-miR-4679 hsa-miR-6835-3p hsa-miR-1272 hsa-miR-328-5p hsa-miR-6747-5p hsa-miR-1587 hsa-miR-6722-5p hsa-miR-506-3p hsa-miR-378a-3p hsa-miR-1179 hsa-miR-6853-5p hsa-miR-423-5p hsa-miR-7854-3p hsa-miR-190a-5p hsa-miR-6513-5p hsa-miR-615-3p hsa-miR-4690-3p hsa-miR-5196-5p hsa-miR-20a-5p hsa-miR-548f-5p hsa-miR-377-3p hsa-miR-16-5p hsa-miR-548j-3p hsa-miR-516b-3p hsa-miR-5683
hsa-miR-545-3p hsa-miR-149-3p hsa-miR-5586-3p hsa-miR-4667-5p hsa-miR-6502-3p hsa-miR-517-5p hsa-miR-6825-5p hsa-miR-6089 hsa-miR-6128 hsa-miR-4293 hsa-miR-5583-3p hsa-miR-548ap-5p hsa-miR-5571-5p hsa-miR-6750-5p hsa-let-7a-2-3p hsa-miR-4524a-5p hsa-miR-3622b-3p hsa-miR-367-5p hsa-miR-7158-5p hsa-miR-4701-5p hsa-miR-5584-5p hsa-miR-6867-5p hsa-miR-877-3p hsa-miR-548aj-5p hsa-miR-650
hsa-miR-5690 hsa-miR-7112-3p hsa-miR-4728-3p hsa-miR-6874-3p hsa-miR-612 hsa-miR-103a-3p hsa-miR-1323 hsa-miR-3621 hsa-miR-3685 hsa-miR-580-5p hsa-miR-519c-3p hsa-miR-9-5p hsa-miR-670-3p hsa-miR-1289 hsa-miR-5582-3p hsa-miR-383-3p hsa-miR-138-5p hsa-miR-3135b hsa-miR-208a-5p hsa-miR-96-5p hsa-miR-3142 hsa-miR-202-3p hsa-miR-664a-5p hsa-miR-624-3p hsa-miR-4430
hsa-miR-7856-5p hsa-miR-888-3p hsa-miR-3923 hsa-miR-30a-5p hsa-miR-29a-3p hsa-miR-4513 hsa-miR-1294 hsa-miR-1180-3p hsa-miR-188-3p hsa-miR-616-5p hsa-miR-5692c hsa-miR-373-3p hsa-miR-495-3p hsa-miR-6715b-3p hsa-miR-3182 hsa-miR-3137 hsa-miR-4770 hsa-miR-4328 hsa-miR-766-5p hsa-miR-384 hsa-miR-183-5p hsa-miR-342-3p hsa-miR-873-5p hsa-miR-6510-3p hsa-miR-1184
hsa-miR-548c-3p hsa-miR-892b hsa-miR-1273h-5p hsa-miR-4649-3p hsa-miR-548d-5p hsa-miR-6126 hsa-miR-4314 hsa-miR-6508-3p hsa-miR-508-5p hsa-miR-182-5p hsa-miR-100-5p hsa-miR-513c-5p hsa-miR-15b-3p hsa-miR-423-3p hsa-miR-301b-3p hsa-miR-548h-5p hsa-miR-22-5p hsa-miR-4714-5p hsa-miR-548at-5p hsa-miR-4779 hsa-miR-142-5p hsa-miR-4455 hsa-miR-296-5p hsa-miR-6769a-3p hsa-miR-8064
hsa-miR-5195-3p hsa-miR-5584-3p hsa-miR-3910 hsa-miR-1285-3p hsa-miR-3689c hsa-miR-137-3p hsa-miR-133b hsa-miR-579-3p hsa-miR-4680-5p hsa-miR-3612 hsa-miR-4290 hsa-miR-203a-3p hsa-miR-374b-5p hsa-miR-6500-3p hsa-miR-760 hsa-miR-29a-5p hsa-miR-485-5p hsa-miR-1236-3p hsa-miR-548o-3p hsa-miR-509-3p hsa-miR-500b-3p hsa-miR-27a-3p hsa-miR-377-5p hsa-miR-4252 hsa-miR-1260b
hsa-miR-6883-5p hsa-miR-4693-3p hsa-miR-3662 hsa-miR-369-3p hsa-miR-302d-5p hsa-miR-3118 hsa-miR-6500-5p hsa-miR-3922-5p hsa-miR-6878-5p hsa-miR-3150a-3p hsa-miR-6829-5p hsa-miR-30c-2-3p hsa-miR-4775 hsa-let-7c-3p hsa-miR-759 hsa-miR-936 hsa-miR-7-1-3p hsa-miR-372-5p hsa-miR-211-5p hsa-miR-17-5p hsa-miR-4694-5p hsa-miR-7114-5p hsa-miR-6780a-3p hsa-miR-498-5p hsa-miR-1322
hsa-miR-3170 hsa-miR-646 hsa-miR-192-5p hsa-miR-4271 hsa-miR-802 hsa-miR-6880-5p hsa-miR-425-5p hsa-miR-548ay-5p hsa-miR-3942-3p hsa-miR-6134 hsa-miR-21-5p hsa-miR-4478 hsa-miR-6830-3p hsa-miR-4295 hsa-miR-122-5p hsa-miR-1250-3p hsa-miR-548as-5p hsa-miR-764 hsa-miR-203a-5p hsa-miR-6511a-3p hsa-let-7f-5p hsa-miR-3183 hsa-miR-3145-5p hsa-miR-4308 hsa-miR-4500
hsa-miR-139-3p hsa-miR-3175 hsa-miR-5189-5p hsa-miR-3619-3p hsa-miR-1273h-3p hsa-miR-129-5p hsa-miR-8086 hsa-miR-4640-5p hsa-miR-571 hsa-miR-5571-3p hsa-miR-302c-3p hsa-miR-6083 hsa-miR-4653-3p hsa-miR-656-3p hsa-let-7a-5p hsa-miR-6752-5p hsa-miR-6760-5p hsa-miR-548aq-3p hsa-miR-548d-3p hsa-miR-4533 hsa-miR-590-3p hsa-miR-125a-5p hsa-miR-1249-5p hsa-miR-216a-3p hsa-miR-3158-3p
hsa-miR-607 hsa-miR-4714-3p hsa-miR-4493 hsa-miR-140-3p hsa-miR-127-3p hsa-miR-7109-5p hsa-miR-1304-5p hsa-miR-6878-3p hsa-miR-6511a-5p hsa-miR-3689a-3p hsa-miR-6768-3p hsa-miR-6865-3p hsa-miR-362-3p hsa-miR-543 hsa-miR-548a-5p hsa-miR-4695-5p hsa-miR-106b-5p hsa-let-7i-5p hsa-miR-133a-3p hsa-miR-6766-5p hsa-miR-6855-5p hsa-miR-6847-5p hsa-miR-1295b-5p hsa-miR-320e hsa-miR-6885-5p
hsa-miR-3161 hsa-miR-6811-3p hsa-miR-4257 hsa-miR-148b-3p hsa-miR-7108-3p hsa-miR-221-3p hsa-miR-4292 hsa-miR-548t-3p hsa-miR-6130 hsa-miR-6803-5p hsa-miR-1913 hsa-miR-1264 hsa-miR-6088 hsa-miR-6124 hsa-miR-6129 hsa-miR-6846-5p hsa-miR-578 hsa-miR-6855-3p hsa-miR-1909-3p hsa-miR-548x-3p hsa-miR-6807-5p hsa-miR-210-3p hsa-miR-4522 hsa-miR-2278 hsa-miR-4438
hsa-miR-6863 hsa-miR-3927-3p hsa-miR-766-3p hsa-miR-125b-5p hsa-miR-6793-3p hsa-miR-29c-3p hsa-miR-4755-5p hsa-miR-144-3p hsa-miR-6894-5p hsa-miR-27b-3p hsa-miR-4436b-5p hsa-miR-6864-3p hsa-miR-1295b-3p hsa-miR-6133 hsa-miR-190b-5p hsa-miR-4711-5p hsa-miR-548am-5p hsa-miR-6799-5p hsa-miR-7847-3p hsa-miR-6858-3p hsa-miR-4495 hsa-miR-7851-3p hsa-miR-5698 hsa-miR-4273 hsa-miR-3929
hsa-miR-6838-3p hsa-miR-5579-5p hsa-miR-20a-3p hsa-miR-6888-3p hsa-miR-4746-3p hsa-miR-3184-5p hsa-miR-4482-5p hsa-miR-6857-3p hsa-miR-3620-5p hsa-miR-5008-5p hsa-miR-4709-3p hsa-miR-6845-5p hsa-miR-548z hsa-miR-5696 hsa-miR-6797-3p hsa-miR-6771-3p hsa-miR-581 hsa-miR-3150b-3p hsa-miR-7106-5p hsa-miR-629-3p hsa-miR-3192-5p hsa-miR-490-3p hsa-miR-3122 hsa-miR-5680 hsa-miR-3652
hsa-miR-6864-5p hsa-miR-1182 hsa-miR-940 hsa-miR-3187-5p hsa-miR-6836-5p hsa-miR-146b-5p hsa-miR-4516 hsa-miR-190a-3p hsa-miR-6787-3p hsa-miR-504-3p hsa-miR-6515-3p hsa-miR-4318 hsa-miR-4793-3p hsa-miR-6731-5p hsa-miR-4735-5p hsa-miR-127-5p hsa-miR-6752-3p hsa-miR-544b hsa-miR-5002-3p hsa-miR-548aa hsa-miR-32-3p hsa-miR-197-3p hsa-miR-6890-5p hsa-miR-7843-3p hsa-let-7c-5p
hsa-miR-1257 hsa-miR-4284 hsa-miR-371a-5p hsa-miR-4646-5p hsa-miR-548w hsa-miR-412-3p hsa-miR-526b-3p hsa-miR-6715b-5p hsa-miR-6773-5p hsa-miR-208b-5p hsa-miR-6721-5p hsa-miR-222-3p hsa-miR-20b-5p hsa-miR-548ad-5p hsa-miR-6882-3p hsa-miR-3688-3p hsa-miR-4780 hsa-miR-548az-5p hsa-miR-5703 hsa-miR-1193 hsa-miR-6776-5p hsa-miR-3163 hsa-miR-29b-1-5p hsa-miR-424-5p hsa-miR-3689f
hsa-miR-645 hsa-miR-4287 hsa-miR-3130-5p hsa-miR-520g-3p hsa-miR-3670 hsa-miR-135b-5p hsa-miR-4761-5p hsa-miR-548t-5p hsa-miR-432-3p hsa-miR-4434 hsa-miR-328-3p hsa-miR-875-5p hsa-miR-6769b-3p hsa-miR-5001-5p hsa-miR-548ar-3p hsa-miR-3908 hsa-miR-4743-5p hsa-miR-518a-5p hsa-miR-4531 hsa-miR-302b-5p hsa-miR-320a-3p hsa-miR-455-3p hsa-miR-527 hsa-miR-124-3p hsa-miR-548g-5p
hsa-miR-511-3p hsa-miR-5587-5p hsa-miR-6504-3p hsa-miR-6792-3p hsa-miR-548ah-5p hsa-miR-9-3p hsa-miR-1224-3p hsa-miR-6885-3p hsa-miR-524-5p hsa-miR-4458 hsa-miR-6734-5p hsa-miR-2276-5p hsa-miR-6848-5p hsa-miR-5685 hsa-miR-548i hsa-miR-8085 hsa-miR-2355-5p hsa-miR-548ac hsa-miR-6076 hsa-miR-544a hsa-miR-181c-3p hsa-miR-520f-3p hsa-miR-335-5p hsa-miR-875-3p hsa-miR-548aq-5p
hsa-miR-3689b-3p hsa-miR-5688 hsa-miR-1252-5p hsa-miR-497-5p hsa-miR-450a-1-3p hsa-miR-215-3p hsa-miR-4269 hsa-miR-196a-3p hsa-miR-516a-3p hsa-miR-7155-5p hsa-miR-6751-5p hsa-miR-3153 hsa-miR-451a hsa-miR-3934-3p hsa-miR-502-3p hsa-miR-548s hsa-miR-6499-3p hsa-miR-559 hsa-miR-489-3p hsa-miR-204-3p hsa-let-7e-5p hsa-miR-370-3p hsa-miR-3155a hsa-miR-152-3p hsa-miR-4661-3p
hsa-miR-6069 hsa-miR-4793-5p hsa-miR-197-5p hsa-miR-6506-5p hsa-miR-5006-3p hsa-miR-6822-5p hsa-miR-6842-5p hsa-miR-3664-5p hsa-miR-1205 hsa-miR-25-3p hsa-miR-5787 hsa-miR-4534 hsa-miR-4446-5p hsa-miR-4294 hsa-miR-670-5p hsa-miR-664b-3p hsa-miR-3622a-3p hsa-miR-374a-5p hsa-miR-331-3p hsa-miR-6875-3p hsa-miR-3911 hsa-miR-519d-3p hsa-miR-548y hsa-miR-3155b hsa-miR-141-5p
hsa-miR-887-5p hsa-miR-4753-3p hsa-miR-19a-3p hsa-miR-4472 hsa-miR-373-5p hsa-miR-6514-3p hsa-miR-4477b hsa-miR-185-5p hsa-miR-6810-3p hsa-miR-196a-5p hsa-miR-186-3p hsa-miR-512-3p hsa-miR-1912-3p hsa-miR-3944-5p hsa-miR-548au-5p hsa-miR-2114-5p hsa-miR-7159-5p hsa-miR-3672 hsa-miR-29b-2-5p hsa-miR-4741 hsa-miR-6090 hsa-miR-3620-3p hsa-miR-7110-5p hsa-miR-3125 hsa-miR-8082
hsa-miR-6888-5p hsa-miR-218-5p hsa-miR-4656 hsa-miR-101-3p hsa-miR-6808-3p hsa-miR-1275 hsa-miR-625-5p hsa-miR-4418 hsa-miR-6515-5p hsa-miR-6805-5p hsa-miR-3605-5p hsa-miR-7156-5p hsa-miR-7111-5p hsa-miR-6744-3p hsa-miR-6838-5p hsa-miR-1252-3p hsa-miR-1324 hsa-miR-452-5p hsa-miR-1251-5p hsa-miR-494-3p hsa-miR-6876-5p hsa-miR-548ae-5p hsa-miR-410-3p hsa-let-7d-5p hsa-miR-4757-5p
hsa-miR-6859-5p hsa-miR-3198 hsa-miR-155-3p hsa-miR-3691-3p hsa-miR-214-5p hsa-miR-6847-3p hsa-miR-301a-3p hsa-miR-92b-3p hsa-miR-148b-5p hsa-miR-325 hsa-miR-6724-5p hsa-miR-4774-5p hsa-miR-6791-5p hsa-miR-1253 hsa-miR-493-5p hsa-miR-4665-5p hsa-miR-148a-5p hsa-miR-665 hsa-miR-4311 hsa-miR-3156-5p hsa-miR-19b-3p hsa-miR-30b-3p hsa-miR-3680-3p hsa-miR-1908-5p hsa-miR-8081
hsa-miR-3668 hsa-miR-1-3p hsa-miR-6742-3p hsa-miR-5590-3p hsa-miR-4423-5p hsa-miR-4264 hsa-miR-3136-5p hsa-miR-3665 hsa-miR-323b-3p hsa-miR-6832-5p hsa-miR-3681-3p hsa-miR-106a-5p hsa-miR-411-5p hsa-miR-4439 hsa-miR-1304-3p hsa-miR-10b-5p hsa-miR-6834-5p hsa-miR-130b-3p hsa-miR-106b-3p hsa-miR-145-5p hsa-miR-3921 hsa-miR-3126-5p hsa-miR-5010-3p hsa-miR-3915 hsa-miR-488-3p
hsa-miR-199b-5p hsa-miR-3675-3p hsa-miR-548aj-3p hsa-miR-4490 hsa-miR-4701-3p hsa-miR-4706 hsa-miR-548h-3p hsa-miR-500a-5p hsa-miR-8057 hsa-miR-5699-5p hsa-miR-424-3p hsa-miR-6814-5p hsa-miR-539-5p hsa-miR-223-5p hsa-miR-4716-5p hsa-miR-548ar-5p hsa-miR-26b-5p hsa-miR-1262 hsa-miR-6735-3p hsa-miR-7-5p hsa-let-7g-5p hsa-miR-548an hsa-miR-490-5p hsa-miR-8485 hsa-miR-1238-3p
hsa-miR-297 hsa-miR-1233-5p hsa-miR-224-3p hsa-miR-6873-5p hsa-miR-744-5p hsa-miR-767-3p hsa-miR-4758-3p hsa-miR-4502 hsa-miR-526b-5p hsa-miR-204-5p hsa-miR-4504 hsa-miR-4501 hsa-miR-3149 hsa-miR-487a-3p hsa-miR-542-3p hsa-miR-3156-3p hsa-miR-548ae-3p hsa-miR-942-5p hsa-miR-514b-5p hsa-miR-548c-5p hsa-miR-892a hsa-miR-4776-5p hsa-miR-3924 hsa-miR-6073 hsa-miR-8089
hsa-miR-564 hsa-miR-4475 hsa-miR-1306-5p hsa-miR-1914-3p hsa-miR-548ah-3p hsa-miR-5691 hsa-miR-548o-5p hsa-miR-2392 hsa-miR-4786-3p hsa-miR-5196-3p hsa-miR-4424 hsa-miR-501-3p hsa-miR-1827 hsa-miR-623 hsa-miR-6852-5p hsa-miR-548bb-3p hsa-miR-7162-5p hsa-miR-765 hsa-miR-1283 hsa-miR-3202 hsa-miR-6507-3p hsa-miR-15a-5p hsa-miR-6797-5p hsa-miR-154-3p hsa-miR-499b-5p
hsa-miR-8070 hsa-miR-130b-5p hsa-miR-7111-3p hsa-miR-6778-5p hsa-miR-509-5p hsa-miR-660-3p hsa-miR-452-3p hsa-miR-5010-5p hsa-miR-6739-5p hsa-miR-618 hsa-miR-6745 hsa-miR-4709-5p hsa-miR-5193 hsa-miR-496 hsa-miR-4677-5p hsa-miR-4797-5p hsa-miR-7160-5p hsa-miR-134-5p hsa-miR-5689 hsa-miR-6856-5p hsa-miR-6736-5p hsa-miR-199a-5p hsa-miR-550b-3p hsa-miR-661 hsa-miR-4517
hsa-miR-569 hsa-miR-3941 hsa-miR-10a-5p hsa-miR-545-5p hsa-miR-2467-3p hsa-miR-548f-3p hsa-miR-4773 hsa-miR-92a-3p hsa-miR-4306 hsa-miR-5091 hsa-miR-491-5p hsa-miR-7703 hsa-miR-548ab hsa-miR-6874-5p hsa-miR-324-3p hsa-miR-4726-5p hsa-miR-212-5p hsa-miR-548e-5p hsa-miR-4795-3p hsa-miR-589-3p hsa-miR-3916 hsa-miR-520c-3p hsa-miR-4643 hsa-miR-3609 hsa-miR-676-5p
hsa-miR-1271-5p hsa-miR-6730-3p hsa-miR-146a-3p hsa-let-7b-5p hsa-miR-6785-5p hsa-miR-3120-5p hsa-miR-32-5p hsa-miR-6884-5p hsa-miR-3925-3p hsa-miR-130a-3p hsa-miR-4693-5p hsa-miR-3611 hsa-miR-6796-3p hsa-miR-4492 hsa-miR-509-3-5p hsa-miR-6816-5p hsa-miR-4433b-3p hsa-miR-3978 hsa-miR-548b-5p hsa-miR-3646 hsa-miR-4763-3p hsa-miR-7151-3p hsa-miR-1226-5p hsa-miR-4697-5p hsa-miR-1276
hsa-miR-4422 hsa-miR-3180 hsa-miR-503-5p hsa-miR-944 hsa-miR-3124-3p hsa-miR-548n hsa-miR-93-3p hsa-miR-193a-3p hsa-miR-450b-5p hsa-miR-4715-3p hsa-miR-873-3p hsa-miR-484 hsa-miR-4653-5p hsa-miR-599 hsa-miR-4723-3p hsa-miR-140-5p hsa-miR-24-3p hsa-miR-3132 hsa-miR-507 hsa-miR-132-3p hsa-miR-4708-5p hsa-miR-758-3p hsa-miR-4745-3p hsa-miR-3529-3p hsa-miR-5011-5p
hsa-miR-5589-5p hsa-miR-6787-5p hsa-miR-4484 hsa-miR-454-3p hsa-miR-22-3p hsa-miR-4728-5p hsa-miR-6507-5p hsa-miR-6823-5p hsa-miR-3934-5p hsa-miR-4644 hsa-miR-4697-3p hsa-miR-5739 hsa-miR-4782-5p hsa-miR-4468 hsa-miR-3120-3p hsa-miR-15b-5p
